Acute kidney failure
Homo sapiens, miEAA, MNDR precursor

microRNAs (4):
hsa-mir-494, hsa-mir-34a, hsa-let-7b, hsa-mir-210
